# transcription factor TFIIIB complex

Organism: Caenorhabditis elegans
Source: Gene Ontology annotations
Aspect: cellular component
Evidence codes: IBA biological aspect of ancestor

A transcription factor complex that is involved in regulating transcription from RNA polymerase III (Pol III) promoters. TFIIIB contains the TATA-binding protein (TBP) and two Pol III-specific proteins, B'' and BRF.

Genes annotated directly (2):
- vep-1 (Myb-like domain-containing protein): part of, IBA
- brf-1 (B-related factor 1): part of, IBA

Identifier: GO:0000126
Parent terms: is a RNA polymerase III transcription regulator complex
